Set: Urethral Atresia
Species: Homo sapiens
Database: Harmonizome dataset DisGeNET Gene-Disease Associations
Description: Congenital anomaly characterized by closure or failure to develop an opening in the urethra. (Human Phenotype Ontology, HP_0000068)
Link: https://www.disgenet.org/browser/0/1/0/C1610065
Set type: disease
Association: gene-disease associations curated from genetic association studies
Measurement: genetic association by data aggregation from genome-wide association and other genetic association studies

Genes (23):
B9D1 B9D2 CC2D2A CEP290 CEP55 CSPP1 FANCB FOXF1 FRAS1 FREM2 GRIP1 MKS1 RPGRIP1 RPGRIP1L TCTN2 TMEM107 TMEM216 TMEM231 TMEM67 TP63 WDPCP WNT3 ZIC3
